Organism: Homo sapiens
Source: HGNC gene groups

Members (16):
- AKAP6 (A-kinase anchoring protein 6)
- CCDC141 (coiled-coil domain containing 141)
- DMD (dystrophin)
- DPYSL2 (dihydropyrimidinase like 2)
- DRP2 (dystrophin related protein 2)
- DSP (desmoplakin)
- DST (dystonin)
- EVPL (envoplakin)
- EVPLL (envoplakin like)
- KALRN (kalirin RhoGEF kinase)
- MACF1 (microtubule actin crosslinking factor 1)
- MCF2L (MCF.2 cell line derived transforming sequence like)
- PLEC (plectin)
- PPL (periplakin)
- TRIO (trio Rho guanine nucleotide exchange factor)
- UTRN (utrophin)

Further genes annotated to more specific terms (15):
ACTN1, ACTN2, ACTN3, ACTN4, SPTA1, SPTAN1, SPTB, SPTBN1, SPTBN2, SPTBN4, SPTBN5, SYNE1, SYNE2, SYNE3, SYNE4

Gene group: Spectrin repeat containing
The spectrin superfamily of proteins function to connect cytoskeletal elements to each other, the cell membrane, and the nucleus. The signature domain is the spectrin repeat, a 106–122-amino-acid segment comprising three α-helices. α-actinin is considered to be the ancestral protein and functions to cross-link actin filaments. It then evolved to generate spectrin and dystrophin that function to link the actin cytoskeleton to the cell membrane, as well as the spectraplakins and plakins that link cytoskeletal elements to each other and to junctional complexes. A final class comprises the nesprins, which are able to bind to the nuclear membrane. References: PMID:40492359, PMID:27698030.
Identifier: HGNC group 3626
Child terms with annotated genes: Actinins (ACTN) (4); Spectrins (SPT) (7); Spectrin repeat containing nuclear envelope family (SYNE) (4)
